# ARID3C (AT-rich interaction domain 3C)

Organism: Homo sapiens
Source: ChEA3, GTEx co-expression library
Content: the 300 genes whose expression follows the factor's most closely across GTEx samples

Co-expressed genes (300):
UROC1, ADH6, AKR1D1, GBP7, SLC10A1, SLC22A25, SLC27A5, ADH4, NR1I3, UGT2B10, FETUB, KLKB1, SERPIND1, F7, FMO3, UPB1, ADH1A, CYP2C9, APOC4, SLC2A2, F13B, TTC36, CYP4A22, TMPRSS6, PROC,
PGLYRP2, LINC02499, EHHADH, AFM, PIPOX, SLC22A7, SLC22A9, PON1, SLC38A3, AGXT, HAO1, HNF4A-AS1, HGFAC, DMGDH, RDH16, ABCG5, SLC22A1, SPP2, C3P1, OTC, ABCG8, PLGLA, GLYCTK, CYP2C8, ABCC6P1,
CLDN14, HRG, SMLR1, HISLA, LINC02484, LECT2, RTP3, AKR1C4, AHSG, MAT1A, KNG1, SLCO1B3, APOM, GYS2, ACOT12, F12, LIPC, PAH, PKLR, ALDH8A1, FTCD, FAM99B, ACSM5, DPYS, GCGR,
HAAO, ANGPTL3, CYP2A6, LINC02428, CYP2D6, LINC01018, APOC3, ABCC6, PROZ, CYP4A11, CYP2E1, SLC38A4, CYP2D7, APOA2, A1CF, XYLB, ACSM2A, APOC1P1, BAAT, DBH-AS1, CYP4F2, HAO2, USH2A, ACOX2, HSD17B6,
DCXR, FUOM, A1BG, HSD17B13, MBL2, GLYAT, TTR, ANG, AGMO, LPAL2, APOC2, LINC01831, ACSM2B, ITIH2, ITIH1, SERPINC1, GLTPD2, EXOC3L4, F11, LINC02362, CFHR2, TFR2, CYP8B1, NAT2, AFP,
PLG, APOA1, TTPA, IGFALS, LBX2, F9, NPC1L1, GLYATL1, ACADSB, LINC01780, SLCO1B1, TDO2, ZGPAT, AMBP, CA5A, HPD, LINC02027, LPA, SERPINF2, CPS1, SARDH, APOH, TMEM82, VTN, PON3,
APOC1, CYP1A2, LINC01558, RBP4, APOA5, SLC30A10, ASGR1, SLC22A10, GCKR, CES5A, ALB, F2, SLCO1B7, SLC25A47, MASP2, CYP27A1, NAGS, PLA2G12B, HABP2, KDM8, UGT2B15, HULC, RIDA, AZGP1P1, COLEC10,
LINC00870, SERPINA6, DHTKD1, C8A, SCP2, LIME1, SLC28A1, CPB2, SEC14L4, ABCC2, ASGR2, ACAA1, BDH1, HSD11B1, C5, LINC01767, BHMT2, ADORA2A-AS1, CYP4F3, KLHL6-AS1, HMGCL, ASPDH, TMEM220-AS1, PRAP1, KMO,
NADK2, LINC00939, APCS, UGT2B4, GRHPR, TAT, PAQR9-AS1, TMEM220, ADRA1A, SERPINA11, CFHR3, CFHR4, LINC00574, CFHR1, CHRNA4, BHMT, C8G, AMDHD1, C8B, TM4SF4, SLC26A1, GLS2, UGT2B7, SHMT1, PANK1,
GLDC, FAM99A, HPX, KHK, IGSF23, PECR, SLC25A13, IDO2, ABCC6P2, MST1, SLC22A24, LGSN, SERPINA7, DAO, ABCB11, SLC16A13, APOF, SEC14L2, GJB1, ABCB4, GLYATL3, HGD, CHST13, OSGIN1, SAA4,
NR1I2, LINC02037, ITIH4, TMEM176A, OGFR-AS1, RFPL4A, SLC17A2, CYP2C18, DNMT3L, CPN2, SEPHS2, DEPDC7, G6PC1, AFMID, GRB14, NUGGC, TAT-AS1, MLXIPL, GCHFR, GC, FYB2, IL27, GSTZ1, LCAT, BPHL,
ACMSD, ORM2, SHBG, GPLD1, CYP4F11, NPW, PBLD, LBX2-AS1, NEU4, INHBC, SLC25A10, LEAP2, TLCD4, THPO, SPRYD4, PRODH2, NR0B2, ELFN1, C9, HPN, DMRTA1, SERPINA4, DDTL, LINC02453, LINC02565
